Organism: Homo sapiens
Source: Harmonizome dataset GWASdb SNP-Disease Associations
Set type: disease
Association: gene-disease associations by manual GWAS curation
Measurement: genetic association by data aggregation from genome-wide association and other genetic association studies

Genes (2535):
MYRF, PBRM1, GPC6, NKAIN2, MDGA2, UST, ASIC2, TRIM26, ITIH3, GAREM1, TMEM132D, FAXC, PDE4D, WDR64, CHODL, MIR137HG, PTN, MRPS21, UBIAD1, SYT6, FLJ45872, CSMD1, NXPH1, ITGA9, TMPRSS9,
CACNB2, TENM4, GRID2, DLGAP1, SEPTIN9, CACNA1C, GRIN2B, CORO2A, PIEZO2, SGCA, CCDC184, NDRG1, NTN4, FZD2, TBC1D2, PRICKLE2, AMPH, PRKN, NWD2, ANK3, STX8, DDX4, CACNB4, RFX8, FGF12,
SLC35F3, RSRC1, CNNM2, PCLO, IFIH1, RFC5, AATF, SNTG1, MACROD2, ANKS1B, SYNE1, DSP, NEIL2, DMD, POLR1H, PCMTD1, PXDNL, AS3MT, NT5C2, ST3GAL1, RBFOX1, CNBD1, TRIM67, DAB1, GNL3,
GARNL3, RORA, CCSER1, WNT16, LINC00578, MAGI2, FHIT, HERC6, NTRK3, LPP, FAM3C, AUTS2, MAD1L1, ITIH1, ADAMTS16, LMAN2L, ADAM18, FADS1, NPAS3, NEK4, GLT8D1, CDH13, PALB2, ENOX1, ESRRG,
CDH4, SPCS1, MUCL3, MRM2, SLC9A9, DLG2, DSCAM, TMEM108, ROBO2, USH2A, NAV2, CASS4, RYR2, RERE, TOP6BL, BRD2, PALS2, SP140L, TCF4, ABLIM1, DGKH, DMTF1, ABI3BP, TMEM243, FGF14,
ADAMTSL1, CNTNAP2, ATP6V1B2, MYO10, KIF21B, MYO18B, PPP2R2B, FOXP1, CNTNAP5, SLC4A4, LINC02694, TRANK1, MUC22, IFT88, SEMA3A, NFIA, ZNF804A, PTPRG, GRIK2, ARFGEF3, ZMIZ1, GRIK1, SNORC, GALM, KMT2A,
ZZEF1, GFRA1, SMOC2, NAALADL2, CERS6, GPHN, GDA, ADAM19, PRPF3, GRIN2A, CLEC17A, NEURL1, VGLL4, HDAC4, FAT4, PHF7, PRKCE, HECTD4, CSGALNACT1, FTO, PDE3A, CUX1, AGBL1, AOX2P, NGF,
RYR3, SDK1, NRXN1, DOCK6, SIAE, ITPR2, SH3PXD2A, COL22A1, WWOX, SPTLC1, RBMS3, PTPRD, MAML2, CACNA1D, KCNIP4, CGNL1, HDAC9, GRM7, ANKRD27, ZNF385D, MAPK10, SACS, RGS17, MACROD1, RASIP1,
SACM1L, WRN, IL11, CUL5, MLIP, CPED1, SLC25A21, UOX, ADAM12, RFTN1, PAX6-AS1, GRM8, FHOD3, NALF1, FRAS1, KCNQ3, KIAA1217, NUGGC, PCSK5, FARP1, CATSPERB, FRMD4A, MSRA, RASA3, LARGE1,
CNTN5, IRAG1, NTM, PDE10A, UNC13C, ASTN2, MDGA1, PRICKLE1, CHST11, SETBP1, EFCAB11, NCAN, DOCK2, TTC7A, ZDHHC14, ANKFN1, NREP, CELF4, ADAMTS17, ATXN1, KANK1, LINC03033, BBS4, SLC35D4, HS3ST4,
GPR158, ITPR1, ANO6, ABTB3, KCNMA1, GMDS, AGBL4, MOXD1, MICU3, PRKCH, FNDC3B, SERPINB11, PTPRT, HYCC1, CDH23, CYP3A43, TBXAS1, SDCCAG8, PRKG1, PDE7B, TIAM2, CNTN4, CSMD2, MAGI1, CAMTA1,
CTNNA3, DTNA, FSTL5, TIAM1, CREB5, NR5A2, LATS2, ITIH4, VAV3, SYN3, IGSF21, NRXN3, DNAH5, SLIT2, SEMA5A, SEMA3D, PLEKHA7, PCP4, TSNARE1, ZFHX3, DCBLD1, TARBP1, FRMD6, CAMK1D, ADAMTS19,
TRHR, TNFAIP8, LOC100128714, KCND3, FAM107B, CADPS, LSAMP, NFIB, CDKN2B-AS1, RGS7, BTN3A2, CACNA1S, STAB1, ANKS1A, DNAH17, HS6ST3, BAZ1A, BICC1, SP2, LHFPL2, USP34, SLC24A2, INTS7, FBLN1, MYO5B,
RELN, COL11A1, LOC285819, CDH12, GRID1, CLYBL, XKR4, BTN2A1, TFB1M, PARD3B, NLRP5, COL26A1, EPB41L3, GUCY1A2, CNTN3, CLIP4, ADAMTSL3, ZC3H6, BACH2, ARHGEF26-AS1, LOC100507195, PKP4, SCD5, ADARB2, ACSL1,
KCNJ6, PACRG, GABRR3, GLIS3, SH3GLB1, OR51B5, SGPP2, PSD3, SKAP1, ARSB, SHISA6, LRP1B, MYSM1, KLHL32, BABAM2, SNX4, KIF13A, FLJ40288, GALNT17, OPCML, CDK10, PTPRM, MBP, COL23A1, LAMA3,
CADM2, VWA8, MARCHF1, PLCB1, EGFR, KC6, MCTP1, PRSS35, KIF16B, LOC339862, FOXN3, STIMATE-MUSTN1, TENM2, GABRG3, UBE2Z, FADS2, FAM114A1, DPY19L3, STEAP3, KCNAB1, CACNA1A, FAM135B, RPRD2, LOC643542, WDFY4,
NSMCE2, ZNF385B, VCAM1, GRIA3, ANO4, CDK14, IMMP2L, TRPM3, CTBP2, ITGA11, HIVEP2, FRMD4B, RXRG, FYCO1, NEK7, REV1, PHF8, GIT2, EIF5B, DNM3, COLEC12, MGAT4A, NALCN, DOK5, NCALD,
LDLRAD4, LOC100507564, TSPAN8, TXNDC9, PAPLN, KIF1A, B3GALT5, LAMP3, NCKAP5, NUMB, RREB1, SPARC, SP4, DIPK1A, PIP4K2A, TRAIP, EEFSEC, LRRTM4, SLC35F4, PGPEP1, CTSF, BPI, CAMKMT, CDC25B, TMEM132C,
CACNB3, KCNMB2, GNAI3, TLE4, GMPR, SAA2, MTMR10, RTN1, ELOVL2, GOLGA3, WDR54, RGL1, PLEK2, FAM151B, PDLIM3, DRC1, ZNF490, HNRNPC, RFX2, ADAMTS9-AS2, CMTM8, GRIK5, ADAMTS18, MYO9A, FBXL18,
ATP8B3, SGO1, TDRD9, OXTR, EFNA5, PRKAG2, DPP10, SHC4, GPM6A, KIF13B, ZFYVE16, LMBR1L, MTMR6, HRH4, BPIFB6, GABRB1, RAB3IL1, TMCC3, NLRC5, PAQR5, ABCD1, FOXO6, SMG6, EIF3F, SLC27A1,
CCBE1, TPD52, CRACDL, EGFLAM, MKLN1, VAT1L, IFNLR1, SORBS1, CDKN1A, IFRD1, KIF26B, LINC00113, SEL1L2, RPL5, OPA3, VPS13C, ACSS3, DMRT1, EPS15L1, BRWD1, CAMK2D, PRSS3, KIAA1549L, CACNA2D3, KCNH5,
FAF1, DIRC3, POLR1D, MYOM3, SMARCAD1, COL4A2, MRTFA, NFIX, TMCC1, APOO, ATP8A2, CTSH, FSTL4, FHIP1B, RASSF4, ABCA1, FRMD3, ZCCHC14, DVL3, BASP1-AS1, CACNA2D1, KAT2B, ADAMTS14, ENTREP1, TMEM63C,
TTC39B, CELF5, DLC1, CCND3, KIF5B, HECW2, ABCB4, CNTN6, RALBP1, TACC1, RGS6, MAP7, CDH8, LINC00240, MARCHF5, CRYBB1, NCOA2, EMP2, FLJ33534, C15orf32, COL28A1, PARP15, ERC2, ATXN7L2, CRBN,
ADAMTS6, SVEP1, TVP23C, ADCY3, NCOA5, SLC7A10, CREG1, RAB10, FGD2, SENP8, MCTP2, INPP4A, GARRE1, CTNND2, BCAS1, MCC, SNX8, TTL, LY86, RNPEPL1, KDM4C, DNAH8, CAPN13, PRR11, WDR37,
EML6, EDARADD, SETD4, LINC02906, WDR7, COMMD10, AK8, MYOM2, TRPS1, WSCD2, C4orf17, PTPRN2, CRLF1, ETV5, LY6G6D, TCF7L1, TNS3, ALCAM, RGS5, SPACA6, ATL2, GRAMD2A, PTBP2, LINC00558, KCNS1,
NCAM1, SNTB1, NOL4, WHRN, COL4A3, CNTN1, NEBL, PCBP3, LRRC7, EXOC6, VRK2, RSPO3, DDX50, PROM1, FANCL, C3orf70, TRDN, DYSF, RIN3, SEZ6L, MYO16, FKBP5, PRKAG1, ANKDD1B, SNAP91,
FAN1, WWC3, WIPF1, DDN, LOC100133207, ADRA1A, JPH3, MTRF1L, CCR9, STON2, SLC35F2, CSE1L, POC5, MAP3K15, KIAA1549, NCAM2, FUT9, BCAP31, MMP20, SYCE1, GRIP1, VIPR1, ITGBL1, LSM14A, CACNA2D4,
CYFIP2, ANPEP, ZFPM2, KLHL29, OTUB1, GABRG1, CCDC6, MPO, UGT2A1, ZMAT4, QSOX1, PTPRR, BAALC, SORCS2, LNX2, POU2F3, FBLN2, TRPC6, ADRA1B, PRKCA, SLC13A3, ADGRL3, DDX21, STK4, CYP39A1,
GOPC, ANK2, COX8A, CYP4Z2P, INIP, RBM20, SBF2, NCR2, COL2A1, LINC00687, RUNX1, DENND1A, FOCAD, DENND5B, ANXA10, BTRC, CENPO, ARL15, ZNF664-RFLNA, PID1, TOX2, SPRED2, SYN2, C8A, SLC28A3,
PLCG2, SERPINB13, ECE1, STX18, ITPRIP, MYO5A, TMEM209, TEX35, RADIL, TOM1L1, GAS7, HERPUD2, PPFIA2, UGT2B4, PRRC2A, TRAM2, CARD18, CCDC148, ARFGEF2, PRKAB1, MROH2B, ALK, NAA40, GRAP2, CLLU1,
SHROOM3, JAZF1, SEMA4A, DNAAF9, ARHGEF10, SFI1, SDC2, ARAP3, SEMA6A, PPM1H, FRY, DLX6-AS1, MGMT, C1GALT1, ATXN7, ZNF716, SLC67A2, TRPC7, VAV1, DGKI, SPON1, PLB1, WWC1, ROR1, LOC100505920,
GABARAPL1, PEPD, MYOF, CRIM1, PDXDC1, SLC1A2, CLSPN, ZNF626, LDLRAD3, TMEM233, VPS54, TCERG1L, SLC24A3, ENTPD5, TPO, CCNH, ADAMTS15, SERPINB4, ERO1B, WBP2NL, KIFBP, VTI1A, SEPTIN3, SCARA5, PAQR8,
IRF2, GABRR2, MARK2, PDZD8, SATB1, GRM1, MIR100HG, PDE4B, GRB14, ZNF343, DRAM2, LINC01621, ZCCHC7, BCL2A1, KYNU, MYL2, HTR7, ZC3H18, LPO, TMPRSS4, PRKCQ, WWC2, NEFM, HOMER1, FANK1,
LOC100132330, CYP4B1, SLC28A1, GRHL2, NID1, DNAH9, EPHB1, JAGN1, COP1, LOC283194, TBC1D15, IMPG1, ZNF333, BTBD16, CMIP, STMN4, ATP10A, SLC6A1, N4BP2, LRRIQ1, COL13A1, MYL1, JPH2, BTAF1, IFT122,
CMYA5, NLGN4X, PRIM2, NAV3, NAGA, NOS1AP, PDK4, MEGF11, ANKLE2, LOC100505853, FAM222A, SMAD5, OTC, SPATA8, THTPA, WDFY3-AS2, MPZL2, COL19A1, PABPC4L, TSHZ1, KIF5A, ARHGAP24, PPFIBP2, FUT4, PPA2,
PKIA, APP, TBCD, MGAT5, SYNPR, ST18, SAMD7, SCD, SACK1F, EIF4E3, DUOX1, PDZD2, PEX5L, EYA4, LTBP1, FHOD1, SGCZ, TXNRD3, LRRC4C, GUCY1B2, IGF1, TBK1, RANBP3, MED26, BIVM,
PTK2B, PLEKHD1, PCMTD2, ZGRF1, CARS2, SLC3A1, SCN8A, LRP8, APBB2, DNM1L, SLC39A9, LTAP1, RIMBP2, SNX30, UBAP2L, GSTZ1, FER, ATP8B4, SLC12A8, PALLD, NRG3, SPTBN1, CYP19A1, MYH16, CFAP299,
TMEM268, ADNP2, PLA2G4C, STK32B, GZMK, INSIG2, BCL11A, HNRNPLL, MGAM, FRMPD4, UNC80, PCIF1, GUCY1B1, FMNL2, CLMN, PTER, LOC100288974, REEP1, IRAK2, ATP6V0A4, CDS2, TTLL6, PTCHD1, HACD2, KIRREL3,
MPRIP, LOC100288728, ARHGAP22, ENPP6, SUN5, C3, BANF2, ABHD16A, GALNT14, SORL1, MARCHF10, LY75, DGKB, PPP2R2A, WIPI2, CDC20B, BIVM-ERCC5, PCOLCE2, CWF19L1, MYH11, DCC, SCUBE1, TMEM51, ACTR3B, PCDH15,
PIGT, TSPAN18, YIPF7, ZNF195, FAM13A, SLAIN1, COL24A1, KCNG4, KIAA1671, ADPGK, SV2B, IGSF5, NSMCE1, DDX60L, TRIM9, TCTN3, GLI2, GPRIN3, SLC14A2, FBXL17, FLJ16171, APOOL, PIWIL4, LMNTD1, MAGEL2,
DECR1, ABTB2, MAMDC2, GTF2A1, KDM5B, UGT2A3, DSCAML1, MTR, RAPGEF4, C1S, PTPRU, KCND2, CRLS1, PMFBP1, MAGOH, CTNNA2, SMYD3, PHF21B, ZFYVE28, ADAMTS2, DDX27, FBP1, SDHAF3, SLC47A2, ALDH18A1,
STARD13, PSMB9, RGS3, SLIT3, MROH2A, PSAT1, CCNJL, CLDN10, LOC100129027, SASH1, KLF7, GUCY2GP, ZNFX1, SH3KBP1, CDKAL1, COX20, SIL1, GREM2, HIVEP3, MEP1B, LARS1, ADGRD2, TLK1, SLC38A10, PPFIBP1,
PES1, RNASET2, VPS13A, DTHD1, SLC35A5, FER1L6, CTIF, AKAP1, GLRX3, NAT1, KCNH1, RNF144B, RRP1, LMO3, GIGYF1, GOT1, DAPK1, SPP2, SLC39A11, LRFN5, SUPV3L1, NRIP1, KIAA0040, ADCY9, TNR,
ANTXR1, TSHR, PSMD14, TAB2, EIF2S1, EFHC1, RERG, SSBP3, DPYD, NIBAN1, KDM3B, MAPKAP1, TPRG1, EDNRB, KYAT3, CDC42BPB, PLD1, ERMAP, SHOC1, CDO1, CCDC25, SMIM21, XDH, DIS3L2, TRAPPC9,
TF, CNGA3, ATP4B, PCDHGA2, CLEC4M, LHFPL3, ISM1, ZCCHC2, FAM81A, MYO7B, KDM1B, POLR1HASP, SLC38A1, NUBPL, EIF2B5, TWF1, SSPOP, LOXL2, OR4K13, TRPV2, DOK6, PC, RPRD1B, AKAP13, SLC35E1,
STXBP4, HPGDS, LARS2, TTYH2, JAZF1-AS1, OLA1, GALNT10, PTGIS, CARTPT, BBS7, EEA1, PDGFB, LONRF1, TTLL9, MEST, SHLD1, CPXM2, ZNF37A, RASD2, OR52E2, RIPK2, KDR, RAB3C, FRMPD1, PLSCR4,
CCDC85A, PKNOX2, CNIH3, CERCAM, CTR9, ABR, NR3C2, PAX5, NTRK2, EEPD1, FAM171A1, SYT2, LTBP2, ATP11A, TMEM156, QKI, SATB2, LOC100506082, IARS2, SAMD5, SLC22A15, SERINC5, B3GAT2, SMARCD2, CHL1,
LHPP, MEGF6, EXO1, OVCH1, SCLY, MAOB, SULF2, SLC37A1, XRCC4, FFAR4, INTS9, WDR11, LIMCH1, CETP, MALRD1, CXCR1, PHACTR2, MIPOL1, HPN, LOC100506457, ZKSCAN4, ENTREP2, ERCC6, PIAS1, OSBPL11,
KDM4B, DYNC2LI1, TNFRSF10D, LPCAT1, TNFSF11, PREPL, UNC13A, PROX1-AS1, VAMP4, CD109, ZNF638, CD93, HLA-DQA1, SORCS1, CDHR3, GALNT18, PRKCZ, ACAD10, LCP1, MSRB3, ROBO1, LOC100505938, PDZRN4, PURG, TCN2,
GSDMC, SLFN13, LOC100506985, PPEF2, ADGRG5, SPATA17, ZC3H12C, ZC3H12D, WASHC4, CWC27, AKAP3, FAM124A, PRSS16, MND1, RHO, TMEM131L, NT5C1A, FLJ32955, TRIM2, GALNTL6, ARMH4, ZFHX2, LOC284837, TNC, RIN2,
LOC100505841, NADK2, ZNF532, BFSP2, TMEM267, LGSN, SYK, VPS13D, OR52B6, QPCT, SMAD5-AS1, GNAQ, THAP8, NEIL3, H1-8, GUCA1C, RAB38, CRPPA, CFAP69, SMG1, VWC2, PLXDC2, LAMA2, AOAH, SRGAP3,
TPM3, ZNF282, SPOCK1, FAM178B, HECW1, PDSS2, GLCCI1, FOXK1, HK2, RHEB, LOC100506944, SEMA6D, FLRT2, SGMS1, LRFN2, PINX1, PMEL, TRIM8, GABRB2, DHX33, CA10, PRDM5, SHISAL2B, TMEFF2, DVL2,
MIR99AHG, SESN3, ATG3, TRPC5, QPCTL, SCAMP1, JADE2, PLA2G4A, RBSN, PRDM11, AFM, INPP4B, SYT9, PHF1, MCPH1, EHD2, EPYC, CFTR, PDRG1, SLC4A11, LIMS2, DERL2, MTMR4, PPP1R21, MYT1,
FLJ21408, SREK1IP1, MYLK, EIF4G2, GOT2, LINC00583, EPHX2, PLCXD2, LOC388210, HSF5, IQGAP2, TPRG1L, FMN1, NKAIN3, ULK4, BECN1, IL21R, HMCN1, BMS1, LOC100506532, ZNF365, CTU2, AMIGO2, CPT1A, PLEKHG3,
CALCR, RCAN3, REST, KCNK10, SGIP1, CHFR, SIM2, SOHLH2, RNLS, BSN, IL17B, GATA4, MASP1, SYNGAP1, BTN2A2, BFSP1, ZC3HAV1, TAOK2, HPS1, VEPH1, VWA5B1, NXN, GBP4, RLIG1, ZNF804B,
MYOM1, SIPA1L1, ZHX3, PLCG1, NLRP8, AKAP6, EXTL2, FAM171B, CCDC102B, ERG, SNHG29, MINDY3, KIFC1, SYNE3, L3MBTL4, TTC8, PAIP2B, RSPO4, RNF7, ZNF749, PPP1R16B, CPEB2, PIEZO1, PLD5, MCM3AP,
LOC440040, CCDC82, SH3GL2, LINC01559, SCAF4, ADGRB3, DENND2B, CPN1, CARS1, PRPF40A, FPR3, PRRC2B, SSTR2, SLC25A46, LOC646730, RNF152, ARFGAP2, THY1, AFG2A, LRRN2, LINC00473, PLCH1, GNA14, CHRNB3, PTPRB,
PHLDB2, ELAC2, ZSCAN12, KLHL41, SLC6A6, BCR, DPH5, FCER2, SLC5A8, HEATR1, GNPTAB, TACC3, SLBP, HNRNPM, PNPLA1, CAGE1, MIS12, SPATA6, ABCC1, STK33, IZUMO1, EXT1, RAP1B, PTPRK, ZNF618,
AKAIN1, DNM1, BBS5, CDIN1, TMEM117, MIR9-2HG, FPGT-TNNI3K, NBEA, FUT2, CRADD, FGD5, MEX3A, ATP2B1, SRRM4, ODAM, PDGFRL, EPHB6, BCAT1, LOC284009, TRHDE, TMEM129, UNC13B, ALB, MBD4, MAML3,
CHRM5, BOD1L1, LINC00299, KCNK1, BICD1, CHPT1, NRG1, HMGCLL1, MGLL, TMED7, PREX2, EML5, DOC2A, LOC440600, MANBA, UNQ6494, PTPRF, TEX41, TTC12, ITPA, FMOD, METTL16, ACADL, NCSTN, INKA2,
ACOXL, GRM3, GMEB2, CCDC7, ATXN7L1, CD226, LINC01554, CSN3, PRDM14, GATA3, PLPP1, AMMECR1L, NPFFR1, SAMD12-AS1, SUMF1, NRF1, A2ML1, ZBED5, ZNF440, ATRNL1, LOC100288336, LZTS2, MSANTD1, CD34, SLC8B1,
TPCN1, NAP1L4, LOC100506289, DLST, ASAP1, NR2C2, MSI2, TMOD4, NPHP4, COL6A6, RAC1, RAB11FIP4, ASNS, PLD2, BZW1, TC2N, ESR2, DYNC1I2, LOC100506207, PHLDB3, PRIMA1, TTC9, NXPH2, SEPTIN4, GABRA5,
IGF2R, TVP23A, PSG9, DENND5A, FAT2, HOXA3, SLC44A5, ABCA8, ACTN1, SCOC, HLA-F-AS1, RAP1GAP, GAD2, RAF1, HTRA1, MBNL2, POU1F1, RORC, LOC100506188, GNAI1, SPATA16, EFCAB12, RALGPS2, ITPR3, F13A1,
TSHZ3, CSTPP1, KCNN1, INCENP, C2orf69, GPC5, C9orf153, CLSTN2, SLC7A9, MECOM, THSD4, CCDC81, NEK10, TMEM41B, TOX3, DNAH6, OSBPL7, FSIP1, RAD51B, MTUS1, TRPV1, RFWD3, FBXO38, TRDMT1, PPM1E,
PRKG2, CHMP2B, PAX7, NETO1, TAFA2, COQ8A, TLL2, SLC6A7, ACADSB, NKAIN1, MDN1, PHF10, TEX10, CCDC141, LOC100288798, ZDHHC21, KIAA0408, COX6B1, ZBTB16, PTPN14, MAP10, CCL15, CACNG1, ITGB1, GALNT16,
LOC284080, EYS, FGD4, COL14A1, LINC00525, CGA, MCF2L2, LOC100128993, JAK1, MYO18A, INO80E, SELE, STK36, DOCK9, FAM184A, ZNF582, CDC42BPA, EIF2B1, NUP98, TCF15, BCKDHB, TMEM232, CNIH1, KITLG, MPPED2,
TBC1D32, ECHDC1, SLC16A4, LINC00507, ZSCAN32, NT5DC1, ARHGAP26, SOBP, QTGAL, ZNF488, NCMAP, RAI14, BRSK2, RLBP1, TENT4A, SLC25A12, KBTBD2, TSC22D1, FCHSD2, LUZP2, TEX14, LOC100630923, HHAT, ZNF12, ACOT6,
COG2, ZNF592, BMP5, BDH1, HLCS, CAND1, MAP9, PDE6A, THSD7B, EMID1, NUDT1, ARG1, MYO9B, MNDA, CBX1, SNX11, PIK3C2G, NFE2L1, SPATS2L, RFC3, TNNT3, PLVAP, TET3, SCIN, SNAP25,
TNIK, MUSTN1, MGAT5B, TMEM219, LOC100506159, GMPS, CTTNBP2, PRKRIP1, ZBTB9, GAS2, SPART, TMEM135, SLIT1, CASC15, EBAG9, ANKRD28, HULC, CEP290, SLC37A2, HINT1, FGGY, FANCI, FIRRM, KCTD16, COA6,
ST6GALNAC3, BMP6, UBE2QL1, KCNS3, ATP2C2, LRMDA, GRIA1, SUMO4, TUBGCP3, SCYL3, BCL6, ACACB, RAD51C, DOCK5, RNF146, STK24, TAF1L, ANTXRL, SLC66A1, TRIM40, SAMM50, SCFD2, STEAP4, LRRC75A, CCDC125,
SLC25A36, RHBDD1, RPSAP52, IL4R, TSHZ2, NAA16, SUSD1, PLAGL1, MED23, LASP1, CCDC180, KNG1, SHC3, ADAM29, ALDH1L2, UBR5, CPLX2, HYLS1, OSBPL10, SOX5, CPPED1, PTGFRN, USP24, EPHB2, ZNRF1,
NSUN7, DKK2, CAP2, TMEM26, ARHGAP8, LOC401324, LOC286370, DPEP1, DHDH, AKR1C3, EDA, RDX, KAT6B, GFRAL, KCNIP1, KCNJ3, EPC1, MAPRE1, SEC11A, KANK4, TAFA1, LOC100506860, EFCAB6, CCN4, PRDM16,
RAB20, COPZ2, SFSWAP, TRIM10, IRF8, CLASP1, FAM194C, ORAI2, C1orf87, RIMS3, SLC5A7, CELSR1, PITRM1, FABP12, KBTBD8, NFX1, IL2RB, CNNM1, DDHD1, RASSF2, PCCA, BIN1, SFMBT1, CARD11, CD44,
KATNAL1, PLEKHA1, TNFRSF21, LAMA4, DNASE1, STK39, OR6C74, TPCN2, TRIM66, GLT1D1, APAF1, NPR3, RAPGEF1, STARD9, LHFPL5, STOX1, CTSC, ZNF516, HOXD3, NEB, GLI3, MFSD12, HRH1, TYW5, CDS1,
SRSF11, LGALS9, SHISA9, HEBP2, SLC22A8, TLR6, SLC29A4, LIMD1, TNK1, TRIM6, TNS2, MAP4K5, ASIC1, SLC19A4P, CYP2C9, CAV2, CENPU, CYP2C18, RSPO2, PKHD1, VPS25, SPNS3, SART3, POU6F1, ANKRD44,
MYLK3, CAPS2, FAM241A, FARSB, TRPC4AP, IGFL2, ZMYND8, RIF1, SOD2, ZNF264, ZNF71, CD300LB, EXT2, ABLIM2, KLRF2, TG, DDX20, LOC441666, SLC22A3, A1CF, LSP1, DDB2, IL1RAP, TDP2, LMNA,
CDCA8, CTXN3, DDAH1, SGCD, ME2, BEAN1, LOC100133286, CDK2, JAK2, LINC02817, MEP1A, TSEN15, OSBPL6, ATL1, ZNF354B, TTC27, SHANK2, CISD2, MYH15, PTPN3, ANKRD33B, FIGNL2, NPAS2, RNF25, GDAP2,
ZHX2, ZNF214, MTMR14, SLC9B2, HGF, HERC4, LRIG1, CD86, RDH10, EXOC2, TGFBR3, PAMR1, ITGA8, RMST, PLIN4, AK5, NCK2, REC114, MTREX, PLEKHA5, SELL, AHCTF1, GNG7, CNTNAP4, COBL,
ME1, MS4A15, CLUL1, USP2, FOLH1, MGST2, LINC00593, FOXP2, WDR27, UTP20, ITGA6, PACSIN3, SPOCK3, CCL28, PLOD2, YWHAE, ABCA6, TTLL11, CHRM3, MICU1, INSC, ARF1, HELT, CRYGA, SH3PXD2B,
CYP1B1-AS1, GTF2H3, TRAP1, MAVS, CDHR1, ARK2C, FRMD5, ZNF521, LVRN, CPLX1, ABCA13, LOC285627, N4BP2L2, STAU2, SLCO3A1, FHDC1, SGCG, GPR156, ARID1B, ANKRD26P1, CEMIP, TUBA8, TTC29, LOC285692, HMGN4,
ABCB1, E2F3, THEMIS, OSER1, TTC41P, PCARE, MYO3A, CTDP1, OXR1, IL38, CLIC5, DHX37, ADD2, MEIS2, PREP, VANGL1, MIR3667HG, THSD7A, BBOX1, LOC283693, TRIM15, CYP2C19, DYNC2H1, UBE2D3, TAFA4,
PLIN1, NFATC1, UMODL1, TIMM17A, PSG11, LHFPL6, SYNPO2, RECQL, MVB12B, BORCS5, DOCK1, NTF3, IL36B, ZFP2, TRMT9B, ARHGAP12, CAV1, EMP1, CARMIL1, MACROH2A2, PLCD4, TNFAIP6, C2CD5, LAPTM4B, TRIM35,
SACK1E, USP37, ADCY2, CNOT9, ZBBX, MYH7B, USP10, DDRGK1, ZNF142, DEFB131A, PPP4R1, IFT140, RSU1, FAM110C, ADGRB1, LOC441204, AP3S2, KIAA0825, DAAM1, RPTOR, PLPPR5, PDE1C, CTCFL, FBXW7, C16orf96,
STXBP6, DCHS1, COL4A4, SP110, OTX2-AS1, TP53RK, SRPK1, LEKR1, FBL, SV2C, FBXO25, MYH8, DOCK4, SEMA4D, DELEC1, CPSF6, SCGB2B3P, SLC9A2, ZNF815P, BICDL1, TTC32, DOCK8, SYNE2, JHY, MAP3K5,
SYCP1, UPK1A, OR1D2, DAG1, CHRM2, MYH13, PAG1, TNFRSF11B, RAD54L2, ZNF385C, LOC284395, GBP2, MYLK-AS1, GBP7, HSD17B12, DEPTOR, KCNQ1, UBOX5, HOXA4, PDGFC, MAPKAPK2, EBF3, GABRB3, PARVA, CGRRF1,
TBC1D4, CORIN, PBK, CADPS2, ZFR2, LRP5L, BTBD9, CRYL1, MYOC, OPRK1, PLXNA4, SPTLC2, PSG4, DMRT3, SYT1, PRKAA1, XCL1, LOXHD1, CMTM6, C5orf15, PTH, NELL1, MAP3K20-AS1, PGBD1, MAPRE2,
HNRNPA1L2, CCAR1, VIL1, CCNI, HJURP, AQP9, VIP, PEBP4, BLTP3A, ABHD10, ETNK2, ITGAV, SLC29A3, TTC6, SNRPA1, RND2, PALM2AKAP2, KLF12, RARRES1, SERPINE2, PHLDB1, HELZ, DOCK3, STK40, TTBK2,
SNX10, DEF8, AAK1, CCDC80, SNTG2, BRCA2, KCNB1, HAT1, APOBEC2, HAUS1, PTPRO, CRABP1, RMDN2, RIMS2, SEPTIN7P9, IQGAP3, GARIN1B, DYRK1B, EXTL1, LNX1, DMGDH, MEPE, S1PR2, RAB35, SRI,
SLCO5A1, SGPP1, AMPD3, ARHGAP44, IL36RN, LPA, OCA2, KIAA0319, FAM180A, ERCC6L2-AS1, OC90, PER3, RGS22, SYNDIG1, SCP2, STYK1, SLC9B1, NFYA, HELB, APH1B, CHD6, XXYLT1, LRRC66, RAB3GAP1, FKBP4,
ST6GAL2, PRKD3, ITIH5, DPF2, ZSCAN31, CPNE8, TXNRD2, PFKFB4, TNFRSF10B, ARNT2, BRCA1, PLCZ1, LOC100128276, LDB2, APBA1, MED12L, HAX1, RAD18, AKAP7, SLC2A13, TBC1D3P5, JCAD, ADAMTS12, CR2, CCDC60,
ALDH1L1, AGAP1, FTCDNL1, LINGO2, RBM15, KANSL1L, URGCP, DPYSL2, RNF13, NBR1, ASZ1, GARIN5B, CYTH4, LSMEM1, NCOR2, MAP1LC3B, NCOA7, SLC36A1, OPRM1, ALPK1, HSDL2, SOAT1, ELMO1, PLEKHH2, BANK1,
HABP2, FAAH, PHYH, TRAPPC10, SLC23A2, SYNJ1, SLC8A1, MEAK7, MTSS1, MCM6, PRKCB, GRXCR1, CFAP263, FLJ33581, C5, RNF123, TFEB, MLF1, RNF24, ADAMTS5, PRDM2, DHX29, LMBRD1, FAT3, RBMS1,
P2RY14, PTCHD4, DACH1, THRB, MYRFL, LAMB1, LOC646813, MYPN, TSPOAP1, SMAP1, TANC1, TRIM63, GCK, TMPRSS2, GZF1, LINC01550, MINDY4, MTCL1, LIMA1, ADCY10, AFF3, TAF2, CTAGE1, PCYOX1L, ART1,
CECR2, SPAG16, SCTR, MTHFSD, SYNRG, PROKR2, SLC35G1, TAGLN3, ARHGAP28, RAB5B, OSBPL3, U2AF2, ZIK1, EHMT1, MAP3K19, ZNF841, SORBS2, MTHFD1L, DIP2C, SLC15A2, PGCKA1, SGSH, SNED1, SPAG1, TBC1D21,
TTLL7, LIPC, POLR2B, MXI1, LOC286359, SYCP3, ATG7, ADGRL2, MAP3K9, CHN2, SNX29, KLB, CMSS1, PKD1L3, NELL2, FOXL2, PLA2G5, PDE11A, PPP1R12A, UTRN, ELFN2, TNNI3K, TRIM41, GLP2R, LOC256374,
CPNE4, ANO7, ITIH2, TMEM181, RIOK1, SH3BP1, HERC5, ZRANB3, FREM1, FSHR, ARHGEF28, CXCL8, DAP, RAP1GAP2, MAPK8IP3, DAPP1, NBR2, CIZ1, ZNF550, LRRC3C, MUSK, RCBTB1, SQOR, KCNQ5, DTNB,
PTPRJ, KRTAP22-1, LRP4, FLNB, CELF2, PMS1, NCEH1, GABBR2, LCTL, ELP1, DPY19L2P1, TCHP, AFF2, SENP7, CD55, SLC30A1, MEGF9, RAPGEF5, ANGPTL1, GBP1, LRRC3B, ESRRB, TCF12, ANXA13, NRIP2,
SNF8, C6orf118, EFNB2, GLB1, PDE8B, LOC254896, POLG, RNF43, LOC100506869, SMCHD1, RHBDL2, BMPR1A, BRI3BP, ACSM5, CDAN1, SLC60A1, P2RY12, CCDC40, ADGRF5, CLEC2A, DOP1B, HMGXB4, ROR2, EXOSC7, SLC9A1,
GATA5, CHRNA4, BAZ2B, FGFBP1, STAB2, CSNK1E, YKT6, ATE1, TEK, ATRN, GPR87, MAN2A1, CCDC8, PTCH1, ALOX12B, GIPC1, ELF5, HLTF, TMEM167A, MALT1, CDX1, CYP4F2, OSTF1, FBXO10, DCAF17,
FTSJ3, PSMC5, ZNF37BP, KERA, IQCH, NAT10, FSD2, HAGLR, ABCD2, PTPN6, OIT3, FBXO5, FSTL1, IGF1R, GYG1, TMEM138, CYB561A3, NFATC2, JAKMIP1, ME3, BASP1, FAM162B, PCSK6, OTUD3, STARD4,
TCTA, LINC01630, MIGA1, DEDD, MYT1L, NCOA1, NEK11, TULP4, MMP9, C2CD2, ARMC9, DISC1, ENPEP, PIK3CB, ZNF304, ARL1, DOCK10, ETV6, CPNE3, IBTK, FBN1, SSR1, ELSPBP1, IGFBP7, CRYBG1,
RHBDF2, NCKAP1L, MYH4, DPYS, METTL24, CSMD3, MCM9, LOC100131635, ZNF778, AMTN

Set: mood disorder
A cognitive disorder that involves an excessive, irrational dread of everyday situations. (Human Disease Ontology, DOID_3324)
Link: http://jjwanglab.org/gwasdb/gwasdb2/gwasdb2/go_trait/DOID:3324
